EGR4 (early growth response 4)
Homo sapiens, ChEA3 tissue library, colon

Content: genes co-expressed with the factor in samples of this tissue

Co-expressed genes (300):
ETV4, ADRA2C, RBP1, COL9A3, RP11-216M21.4, MSX1, MCM7, TOMM34, WNT6, DLX4, STRA6, SLC2A3, MRGBP, ESPL1, ETV5, PIMREG, KREMEN2, WDR54, DMKN, ERVMER34-1, APEX2, HMGA1P5, MLF2, POM121C, UBE2S,
EIF5A, JPH3, PASD1, FBXO41, DKK1, PDAP1, BUD23, PRRT4, KLF14, EN2, TBXT, NGFR, AHCY, FANCG, KHDC1L, FOXL2, HCN2, FGF3, AC087762.1, DHX33, GAD1, ATIC, PSMA7, SCN5A, HOXC9,
IFNL3P1, FTSJ1, BCL2L1, SIGMAR1, KRTAP3-2, CCT7, KRT74, ISM1, KRT23, PPP2R2C, ICAM5, CYP24A1, IRAK1, RP11-149F8.4, ATAD3A, FBXL16, PRMT1, BCL9L, POLD1, POM121, TCOF1, CST9, TYMS, NAT14, RP11-305F5.2,
LAMA5, MAD2L2, B4GALNT1, SNRPB, FOXM1, GAL, AURKB, HPRT1, KLRG2, FGF18, CENPO, MRPS36P5, POMGNT2, CALHM3, RP11-88I21.1, USP5, NUP188, POU3F1, MOSPD1, SP5, PADI3, PTBP1, LIMS4, TUBG1, FOSL1,
KIF4A, BTG4, NPM2, RUVBL2, C1GALT1C1L, NKD2, CRYGN, RP11-551L14.7, ZNF385A, STIP1, HMGXB3, FAHD2B, IRX4, SLC48A1, GEMIN4, CDK4, TAF6, KRTAP2-3, PRR18, GJA3, DUSP5, NOP2, PRPF8, SCRN1, DLK2,
DUXAP2, SLC3A2, ACTR5, ACD, TNNI3, NONO, PLEKHN1, WNT8B, TRIM28, AC004967.7, C17orf100, CTD-2318O12.1, FASN, HDAC3, OTX1, CDT1, EMD, STK32C, CD8B2, TSEN34, CPLX1, SLC4A3, PABIR2, FBL, HGS,
KLHL17, PSMD3, TPD52L2, CILP2, MYBL2, GANAB, UROC1, DNAAF5, HNRNPA0, UPF3B, CDCA5, TOMM40, H2AX, FOXRED2, RASGRF1, RNPS1, USP11, SPINDOC, LARGE2, TAF9B, TRIP13, AC090018.1, ASIC1, CDR2L, CLPTM1L,
TIMELESS, CCT4, SAMD4B, FUS, APCDD1, NXPH4, FBXO17, UTP4, HOXC8, MYEOV, QSOX2, RPA1, CDC20, CPNE1, GLA, OGDHL, TNNT1, SHMT2, ZWINT, TPX2, E2F1, RP11-19J5.1, AMH, ERCC2, SMCO2,
EIF5A2, PTH2, ENTR1, USP39, CTU2, HOXB8, EIF4A3, RP11-242D8.3, BYSL, SF1, KCNJ5, SPIN3, PERM1, KCNJ12, CRLF1, HOXC5, NELL2, SMARCD1, PRAG1, NOC2L, CGB7, PPME1, U2AF2, DUSP6, CKS2,
TEX19, IGFL1P1, MAPRE1, CBX1, BOP1, TBCD, CSAG2, CCT5, GPS1, NT5C3B, FEN1, CSAG3, YWHAE, DDIAS, FOXC1, GTF3C4, ASXL1, GABRQ, STMN3, DBH, TROAP, CCDC137, AC112497.1, PLK1, MAFG,
XTBD1, SCARB1, RTN4RL2, SNRNP200, SNAPC4, EIF4H, RNF26, FJX1, SNRPA1, RBBP7, ZBED1P1, DNAAF3, CAD, ATP4A, TMEM151A, AURKA, MYH7B, PTTG1, BRD9, IGF2BP3, KHSRP, NCAPH, PPP5C, SIX4, PLAC1,
GSX1, FSD1, LIMK1, POP7, ISYNA1, RECQL4, KISS1R, SPRY4, NAT9, FIGNL1, S100A3, NCAPD3, FBXO2, UBA1, COPS3, NKRF, RPRD1B, AMZ2, MRPS2, PTMS, TMEM201, PABPC4, TRRAP, DKK4, PWWP3B
